Organism: Mus musculus
Source: Gene Ontology annotations
Aspect: cellular component
Evidence codes: IEA electronic annotation; ISO sequence orthology; ISS sequence or structural similarity

Genes annotated directly (4):
- Adam8 (a disintegrin and metallopeptidase domain 8): located in, ISS; ISO
- Stx7 (syntaxin 7): located in, ISO
- Stxbp2 (syntaxin binding protein 2): located in, IEA; ISO
- Stxbp3 (syntaxin binding protein 3): located in, IEA; ISO

Further genes annotated to more specific terms (5):
- Cd177 (CD177 antigen)
- Lypd10 (Ly6/PLAUR domain containing 10)
- Lypd11 (Ly6/PLAUR domain containing 11)
- Slc11a1 (solute carrier family 11 (proton-coupled divalent metal ion transporters), member 1)
- Vamp1 (vesicle-associated membrane protein 1)

GO term: tertiary granule
A secretory granule that contains cathepsin and gelatinase and is readily exocytosed upon cell activation; found primarily in mature neutrophil cells.
Identifier: GO:0070820
Synonyms: gelatinase granule
Parent terms: is a secretory granule
Child terms with annotated genes: tertiary granule membrane (5)
